MCU (Homo sapiens): relations recorded in curated interaction databases

MCU interacts with ABCB7 (BioGRID) [PMID 32877691]; ABCC1 (BioGRID) [PMID 22939629]; ACOT1 (BioGRID) [PMID 32877691]; ACOT2 (BioGRID) [PMID 32877691]; AFG3L2 (BioGRID) [PMID 32877691]; APLNR (IntAct/BioGRID) [PMID 28514442, 33961781]; ARMC6 (IntAct/BioGRID) [PMID 28514442, 33961781]; ASPH (IntAct/BioGRID) [PMID 28514442, 33961781]; ATAD3A (BioGRID) [PMID 32877691]; ATG2A (IntAct) [PMID 31412244]; ATP5PB (BioGRID) [PMID 32877691]; ATPAF1 (BioGRID) [PMID 32877691]; ATXN3 (BioGRID) [PMID 29111377]; BAD (IntAct/BioGRID) [PMID 31980649]; CCDC167 (BioGRID) [PMID 33961781]; CCNF (BioGRID) [PMID 36114006]; CDC42 (BioGRID) [PMID 31871319]; CES3 (BioGRID) [PMID 33961781]; CFTR (IntAct) [PMID 36012204]; CIT (BioGRID) [PMID 31586073]; CLEC16A (BioGRID) [PMID 36538041]; CMKLR1 (BioGRID) [PMID 33961781]; CMTM8 (BioGRID) [PMID 33961781]; COLEC10 (BioGRID) [PMID 26186194]; COX4I1 (BioGRID) [PMID 32877691].
MCU interacts with COX5A (BioGRID) [PMID 32877691]; CRELD1 (BioGRID) [PMID 33961781]; DAP3 (BioGRID) [PMID 32877691]; DLST (BioGRID) [PMID 32877691]; E2F4 (BioGRID) [PMID 35253629]; ECSIT (BioGRID) [PMID 32877691]; EDEM2 (IntAct/BioGRID) [PMID 28514442, 33961781]; EIF2B1 (IntAct/BioGRID) [PMID 27173435]; EIF2B2 (IntAct/BioGRID) [PMID 27173435]; EIF2B4 (IntAct/BioGRID) [PMID 27173435]; ELAVL1 (BioGRID) [PMID 19322201]; ERLIN2 (BioGRID) [PMID 22939629]; ETFA (BioGRID) [PMID 32877691]; FECH (BioGRID) [PMID 32877691]; GLS (BioGRID) [PMID 32877691]; GLUD1 (BioGRID) [PMID 32877691]; GNAI2 (IntAct/BioGRID) [PMID 26186194, 28514442, 33961781]; GOLT1B (IntAct/BioGRID) [PMID 26496610]; GPR182 (BioGRID) [PMID 33961781]; HINT2 (BioGRID) [PMID 32877691]; HSCB (IntAct/BioGRID) [PMID 28380382]; HSD17B1 (BioGRID) [PMID 33961781]; IARS2 (BioGRID) [PMID 32877691]; IGF2BP1 (BioGRID) [PMID 29395067]; IL13RA2 (IntAct/BioGRID) [PMID 28514442, 33961781].
MCU interacts with IL2RA (BioGRID) [PMID 33961781]; IMMT (BioGRID) [PMID 32877691]; IRGC (IntAct/BioGRID) [PMID 28514442, 33961781]; KBTBD4 (BioGRID) [PMID 33417871]; KCNK1 (BioGRID) [PMID 33961781]; KGD4 (BioGRID) [PMID 32877691]; KIF14 (BioGRID) [PMID 31586073]; KLK15 (BioGRID) [PMID 33961781]; LETM1 (BioGRID) [PMID 32877691]; MAD2L2 (BioGRID) [PMID 30154076]; MAGEA8 (BioGRID) [PMID 33961781]; MCUB (BioGRID) [PMID 32877691]; MCUR1 (IntAct/DIP) [PMID 23178883]; MGARP (BioGRID) [PMID 33961781]; MICU1 (IntAct/DIP/BioGRID) [PMID 21685886, 23101630, 23178883, 26387864, 30638448, 32494073]; MICU2 (IntAct/BioGRID) [PMID 26387864, 30638448, 32494073]; MMAB (BioGRID) [PMID 32877691]; MRPL12 (BioGRID) [PMID 32877691]; MRPL24 (BioGRID) [PMID 32877691]; MRPL28 (BioGRID) [PMID 32877691]; MRPL4 (BioGRID) [PMID 32877691]; MRPL41 (BioGRID) [PMID 32877691]; MRPL43 (BioGRID) [PMID 32877691]; MRPL45 (BioGRID) [PMID 32877691]; MRPL49 (BioGRID) [PMID 32877691].
MCU interacts with MRPL50 (BioGRID) [PMID 32877691]; MRPL58 (IntAct/BioGRID) [PMID 20186120]; MRPS10 (BioGRID) [PMID 32877691]; MRPS14 (BioGRID) [PMID 32877691]; MRPS17 (BioGRID) [PMID 32877691]; MRPS18B (BioGRID) [PMID 32877691]; MRPS2 (BioGRID) [PMID 32877691]; MRPS22 (BioGRID) [PMID 32877691]; MRPS23 (BioGRID) [PMID 32877691]; MRPS24 (BioGRID) [PMID 32877691]; MRPS25 (BioGRID) [PMID 32877691]; MRPS26 (BioGRID) [PMID 32877691]; MRPS27 (BioGRID) [PMID 32877691]; MRPS28 (BioGRID) [PMID 32877691]; MRPS31 (BioGRID) [PMID 32877691]; MRPS34 (BioGRID) [PMID 32877691]; MRPS35 (BioGRID) [PMID 32877691]; MRPS5 (BioGRID) [PMID 32877691]; MRPS6 (BioGRID) [PMID 32877691]; MRPS7 (BioGRID) [PMID 32877691]; MRPS9 (BioGRID) [PMID 32877691]; MSH5 (BioGRID) [PMID 33961781]; MT-CO2 (BioGRID) [PMID 32877691]; MTNAP1 (BioGRID) [PMID 32877691]; MYC (IntAct/BioGRID) [PMID 26496610].
MCU interacts with NDUFA12 (BioGRID) [PMID 32877691]; NDUFA2 (BioGRID) [PMID 32877691]; NDUFA4 (BioGRID) [PMID 27499296]; NDUFA5 (BioGRID) [PMID 32877691]; NDUFA6 (BioGRID) [PMID 32877691]; NDUFA7 (BioGRID) [PMID 32877691]; NDUFA9 (IntAct/BioGRID) [PMID 24344204, 32877691]; NDUFAF2 (BioGRID) [PMID 32877691]; NDUFAF3 (BioGRID) [PMID 32877691]; NDUFAF4 (BioGRID) [PMID 32877691]; NDUFS1 (BioGRID) [PMID 32877691]; NDUFS2 (BioGRID) [PMID 32877691]; NDUFS3 (BioGRID) [PMID 32877691]; NDUFS4 (BioGRID) [PMID 32877691]; NDUFS6 (BioGRID) [PMID 32877691]; NDUFS7 (BioGRID) [PMID 32877691]; NDUFS8 (BioGRID) [PMID 32877691]; NDUFV1 (BioGRID) [PMID 32877691]; NDUFV2 (BioGRID) [PMID 32877691]; NDUFV3 (BioGRID) [PMID 32877691]; NIN (BioGRID) [PMID 28718761]; NME4 (BioGRID) [PMID 32877691]; NNT (BioGRID) [PMID 32877691]; NR2C2 (BioGRID) [PMID 30463901]; NYX (BioGRID) [PMID 26186194, 33961781].
MCU interacts with OGDH (BioGRID) [PMID 32877691]; OXA1L (BioGRID) [PMID 32877691]; P2RY2 (BioGRID) [PMID 33961781]; PAM16 (BioGRID) [PMID 32877691]; PDCD1 (IntAct/BioGRID) [PMID 28514442, 33961781]; PDE12 (BioGRID) [PMID 32877691]; PHB1 (BioGRID) [PMID 32877691]; PHB2 (BioGRID) [PMID 32877691]; PHGDH (BioGRID) [PMID 33961781]; PLEKHA4 (BioGRID) [PMID 31091453]; PTCD3 (BioGRID) [PMID 32877691]; PTPMT1 (BioGRID) [PMID 32877691]; PYCR1 (BioGRID) [PMID 32877691]; PYCR2 (BioGRID) [PMID 32877691]; RAB7A (IntAct/BioGRID) [PMID 26496610]; RAC1 (IntAct/BioGRID) [PMID 31980649, 35271311]; RAC2 (BioGRID) [PMID 31871319]; RAD51D (IntAct/BioGRID) [PMID 34591612]; RALB (IntAct/BioGRID) [PMID 31980649]; RHOA (BioGRID) [PMID 31871319]; RHOB (BioGRID) [PMID 31871319]; RHOC (BioGRID) [PMID 31871319]; RHOD (BioGRID) [PMID 31871319]; RHOF (BioGRID) [PMID 31871319]; RHOG (BioGRID) [PMID 31871319].
MCU interacts with RHOH (BioGRID) [PMID 31871319]; RHOJ (BioGRID) [PMID 31871319]; RHOU (BioGRID) [PMID 31871319]; RIGI (BioGRID) [PMID 32513696]; RND2 (BioGRID) [PMID 31871319]; RNF4 (BioGRID) [PMID 29180619]; RPL13A (BioGRID) [PMID 32877691]; RTN4IP1 (BioGRID) [PMID 32877691]; SDHB (BioGRID) [PMID 32877691]; SEC62 (BioGRID) [PMID 33961781]; SHMT2 (BioGRID) [PMID 32877691]; SLC15A1 (IntAct/BioGRID) [PMID 28514442, 33961781]; SLC18A2 (BioGRID) [PMID 33961781]; SLC1A5 (BioGRID) [PMID 22939629]; SLC22A2 (BioGRID) [PMID 33961781]; SLC22A6 (IntAct/BioGRID) [PMID 28514442, 33961781]; SLC25A4 (BioGRID) [PMID 32877691]; SLC25A40 (BioGRID) [PMID 32877691]; SLC30A9 (BioGRID) [PMID 32877691]; SLC38A2 (BioGRID) [PMID 22939629]; SLC5A8 (IntAct/BioGRID) [PMID 28514442, 33961781]; SMDT1 (IntAct/BioGRID) [PMID 27173435, 32494073, 33961781]; STOML2 (BioGRID) [PMID 32877691]; SUCLA2 (BioGRID) [PMID 32877691]; SV2A (BioGRID) [PMID 33961781].
MCU interacts with SYPL1 (BioGRID) [PMID 33961781]; TACO1 (BioGRID) [PMID 32877691]; TIMM44 (BioGRID) [PMID 32877691]; TMEM263 (BioGRID) [PMID 32877691]; TNFRSF13C (BioGRID) [PMID 33961781]; TOR1AIP2 (IntAct/BioGRID) [PMID 28514442, 33961781]; TRIM25 (BioGRID) [PMID 29117863]; TRIM67 (BioGRID) [PMID 36215168]; UQCRQ (BioGRID) [PMID 31536960]; VAPA (IntAct/BioGRID) [PMID 26496610]; ZNF526 (IntAct/BioGRID) [PMID 26496610].
MCU is in a complex with MCUB (IntAct/CORUM) [PMID 14681455, 24231807, 31533452, 32093523, 32315830]; MICU1 (IntAct/CORUM) [PMID 14681455, 24231807, 24514027, 31533452, 31862210, 32093523 and 2 more]; MICU2 (IntAct/CORUM) [PMID 14681455, 24231807, 31533452, 32093523, 32315830, 32494073]; MICU3 (IntAct) [PMID 14681455, 31862210, 32315830]; SMDT1 (IntAct/CORUM) [PMID 14681455, 24231807, 24514027, 31533452, 31862210, 32093523 and 2 more].